Organism: Homo sapiens
Source: ChEA3 tissue library, urinary
Content: genes co-expressed with the factor in samples of this tissue

Co-expressed genes (300):
CBX3 TMEM263 TAF7 NAP1L1 ZNF214 ZSCAN26 C5orf15 PCNP MTNAP1 SMARCE1 SIKE1 RP11-835E18.4 UBTD2 H2AZ2 BBS10 LMAN1 DCPH1 HSDL1 NUDT21 ZBTB26 MYEF2 TCAF1 RAD21 MIS12 DYNLT2
SMIM30 MSANTD4 ZBED8L NFYB RAB9B MRPS35 BLOC1S5 CAAP1 COMMD2 CEP20 TCEAL8 ACP1 RFC1 HMGN3 PNMA8A GUCY1B1 ARL1 TSLIG3B C5orf24 ATF1 IFT52 CGGBP1 EIF3M ZNF300 PFN2
SRP9 HSBP1 NACA PTGES3 ANKRD49 MRPL50 NEK3 TOMM20 ZNF92 OCIAD1 SLC25A46 PAIP1 EID1 RIOK2 SKA2 CYCS C11orf58 ARL14EP KIAA1586 HSP90B1 ANKMY2 ZNF663P EXOSC9 EXTL2 BCCIP
CEP57 POLR3F TRUB1 QRSL1 ARMCX6 ELMOD2 MED7 SAR1A FAM217B ABITRAM MAGT1 USP51 ZNF449 YAE1 MRPL32 THNSL1 SGCE CDC23 HNRNPA2B1 TMEM167A NDUFA5 NCBP2 MINPP1 PRRC1 TFAM
CTC-360J11.4 EIF3E ZNF189 NSA2 TGDS C6orf118 GOLM1 ATAD1 CBX1 LAPTM4B COX11 RFXAP MORF4L2 ATP6V1G2 SUMO1 RPL22 EIF1AX LCA5 KCTD7 DENR SMARCA1 ATXN7L3B MATCAP2 IGF2BP3 ZNF311
HLTF MLF1 TXNDC16 TAF9B TCTN3 HMGN1 RPL6 CNOT7 COIL SLC39A10 HNRNPA1P16 ZWILCH MICU2 PMPCB PNRC2 RPAP3 SPCS3 ZNF146 HS2ST1 PSMD10 TSPAN3 XRCC4 HNRNPC ZNF354C DBF4
PABPC4L GPRASP2 HSPD1 ANP32A UTP14C ZNF582 JRKL PRDX6 GPX8 TMEM126B BEX4 LYSMD3 ZFP37 RPL26 PRDX3 MTERF2 RPS3A MANEA NKAPD1 DHX40 SELENOF OLA1 NUCKS1 LRRC40 DESI2
BIVM SEPTIN7 HNRNPH3 HNRNPDL CCT6A C18orf54 LANCL1 SUB1 ZNF84 EIF2A LDHB VAMP7 YWHAQ LRCH2 TMEM237 POLR1F FERMT2 NUP54 CSTF2T ETAA1 PDIA6 RANBP6 BOD1 MTERF3 HMGB1
RBM18 IFTAP RPL24 VBP1 RFC4 LIN7A XRCC5 KLHL13 ARHGAP42 CFAP43 SSB MRFAP1L1 RBPJ DCK MZT1 C10orf88 MBTPS2 NIPSNAP2 MORF4L1 PSMA1 HNRNPK RSL24D1 CADM1 GPC6 RWDD4
ACTL6A C4orf46 CDCA7L CCNG1 SNRPB2 DDX1 MACIR MGME1 OCA2 HDAC2 LZTFL1 COPB1 TTC1 PLRG1 MBLAC2 COPZ1 SMARCAD1 CPSF3 GJA3 ZNF181 TCEA1 SEC11A TBC1D15 SMIM15 RHEB
ADD3 MSH2 RPL7 TMEM38B COQ5 MRS2 GLO1 CCDC43 MTF2 SLC25A36 ZNF770 FKBP3 FAM199X CLDN12 MSANTD3-TMEFF1 RP11-173M1.5 SDC2 PSIP1 VTA1 STMN1 AASDHPPT PJA2 IMPACT CRNKL1 ZNF138
SAMTOR SRSF3 ARL5B PSMA4 PPP6C RPS7 PLPPR5 MSH6 TTC41P IQCB1 NAT2 PIP4K2B ATP5PB AC011290.5 SINHCAF POGLUT2 MBIP HNRNPR HNRNPA3 NASP CETN2 TSNAX SSX2IP THAP5 SET

Transcription factor: TIGD7 (tigger transposable element derived 7)
